Organism: Homo sapiens
Source: miEAA, miRTarBase mature

microRNAs (2):
hsa-miR-100-5p, hsa-miR-98-5p

microRNA set: DOLK
